Organism: Homo sapiens
Source: Enrichr library Reactome Pathways 2024
Set type: genes taking part in a curated pathway
Resource: https://reactome.org/download-data

Genes (37):
- H2AB1 (H2A.B variant histone 1)
- H2AC14 (H2A clustered histone 14)
- H2AC18 (H2A clustered histone 18)
- H2AC20 (H2A clustered histone 20)
- H2AC4 (H2A clustered histone 4)
- H2AC6 (H2A clustered histone 6)
- H2AC7 (H2A clustered histone 7)
- H2AJ (H2A.J histone)
- H2AX (H2A.X variant histone)
- H2AZ2 (H2A.Z variant histone 2)
- H2BC1 (H2B clustered histone 1)
- H2BC11 (H2B clustered histone 11)
- H2BC12 (H2B clustered histone 12)
- H2BC12L (H2B clustered histone 12 like)
- H2BC13 (H2B clustered histone 13)
- H2BC14 (H2B clustered histone 14)
- H2BC15 (H2B clustered histone 15)
- H2BC17 (H2B clustered histone 17)
- H2BC21 (H2B clustered histone 21)
- H2BC26 (H2B clustered histone 26)
- H2BC3 (H2B clustered histone 3)
- H2BC4 (H2B clustered histone 4)
- H2BC5 (H2B clustered histone 5)
- H2BC9 (H2B clustered histone 9)
- H3-3A (H3.3 histone A)
- H3C15 (H3 clustered histone 15)
- H3C8 (H3 clustered histone 8)
- H4C1 (H4 clustered histone 1)
- KPNA1 (karyopherin subunit alpha 1)
- KPNA6 (karyopherin subunit alpha 6)
- KPNB1 (karyopherin subunit beta 1)
- ORC1 (origin recognition complex subunit 1)
- ORC2 (origin recognition complex subunit 2)
- ORC3 (origin recognition complex subunit 3)
- ORC4 (origin recognition complex subunit 4)
- ORC5 (origin recognition complex subunit 5)
- ORC6 (origin recognition complex subunit 6)

Gene set: Assembly Of The ORC Complex At The Origin Of Replication
